Organism: Homo sapiens
Source: Enrichr library BioPlex 2017
Set type: proteins that physically interact with the named protein or belong to its complex
Resource: http://bioplex.hms.harvard.edu/

Genes (14):
ICAM1, ARHGEF6, SOX2, LPXN, RHOJ, TAS2R41, FBXO28, NCK2, SETX, OR2K2, SLC25A41, FGB, FSD1, ARHGEF7

Set: PAK1
